Organism: Rattus norvegicus
Source: Alliance of Genome Resources disease annotations
Evidence codes: IEA electronic annotation

Associated genes (6):
- Gfra1 (GDNF family receptor alpha 1): marker via orthology, IEA based on GFRA1 (Hsa)
- Ccl26 (C-C motif chemokine ligand 26): marker via orthology, IEA based on CCL26 (Hsa)
- Stat3 (signal transducer and activator of transcription 3): marker via orthology, IEA based on STAT3 (Hsa)
- Vtn (vitronectin): implicated via orthology, IEA based on VTN (Hsa)
- Gdnf (glial cell derived neurotrophic factor): marker via orthology, IEA based on GDNF (Hsa)
- Il5 (interleukin 5): marker via orthology, IEA based on IL5 (Hsa)

Disease: Churg-Strauss syndrome
A vasculitits that is systemic vasculitis realized as blood vessel inflammation and has symptom asthma along with hay fever, rash and gastrointestinal bleeding.
Identifier: DOID:3049
Synonyms: allergic angiitis; Allergic Angiitis and Granulomatosis; Allergic Granulomatosis; allergic granulomatosis angiitis; Allergic Granulomatous and Angiitis; Allergic Granulomatous Angiitis
Parent terms: is a Granuloma; is a Anti-Neutrophil Cytoplasmic Antibody-Associated Vasculitis
